cyclin-dependent protein serine/threonine kinase activity (GO:0004693)
Mus musculus, miEAA, GO Annotations indirect mature

microRNAs (76):
- mmu-miR-466a-3p
- mmu-miR-466m-3p
- mmu-miR-384-5p
- mmu-miR-466a-5p
- mmu-miR-706
- mmu-miR-467f
- mmu-miR-466e-3p
- mmu-miR-149-5p
- mmu-miR-3085-3p
- mmu-miR-9-5p
- mmu-miR-338-3p
- mmu-miR-539-3p
- mmu-miR-425-5p
- mmu-miR-107-3p
- mmu-miR-339-5p
- mmu-miR-362-3p
- mmu-miR-30b-5p
- mmu-miR-466d-3p
- mmu-miR-669f-3p
- mmu-miR-592-5p
- mmu-miR-129-5p
- mmu-miR-495-3p
- mmu-miR-883a-5p
- mmu-miR-669n
- mmu-miR-10b-5p
- mmu-miR-669h-3p
- mmu-miR-30d-5p
- mmu-miR-466n-5p
- mmu-miR-466p-5p
- mmu-miR-3082-5p
- mmu-miR-466i-3p
- mmu-miR-466o-3p
- mmu-miR-5113
- mmu-miR-139-5p
- mmu-miR-329-3p
- mmu-miR-26a-5p
- mmu-miR-5135
- mmu-miR-467g
- mmu-miR-491-5p
- mmu-miR-34b-5p
- mmu-miR-466b-3p
- mmu-miR-292a-5p
- mmu-miR-3064-5p
- mmu-miR-1192
- mmu-miR-1187
- mmu-miR-290a-5p
- mmu-miR-669i
- mmu-miR-10a-5p
- mmu-miR-466i-5p
- mmu-miR-340-5p
- mmu-miR-669j
- mmu-miR-466p-3p
- mmu-miR-669k-3p
- mmu-miR-709
- mmu-miR-466f-3p
- mmu-miR-448-3p
- mmu-miR-212-5p
- mmu-miR-22-3p
- mmu-miR-759
- mmu-miR-691
- mmu-miR-362-5p
- mmu-miR-30e-5p
- mmu-miR-466c-3p
- mmu-miR-195a-5p
- mmu-miR-466k
- mmu-miR-30a-5p
- mmu-miR-466e-5p
- mmu-miR-30c-5p
- mmu-miR-381-3p
- mmu-miR-1a-3p
- mmu-miR-3473c
- mmu-miR-297b-3p
- mmu-miR-466d-5p
- mmu-miR-155-5p
- mmu-miR-466l-5p
- mmu-miR-298-5p
